Organism: Mus musculus
Source: MSigDB 2026.2.Mm, GO biological process

Members (12):
- Arx (aristaless related homeobox)
- Ascl1 (achaete-scute family bHLH transcription factor 1)
- Bccip (BRCA2 and CDKN1A interacting protein)
- Bmp2 (bone morphogenetic protein 2)
- Fgf2 (fibroblast growth factor 2)
- Fgf8 (fibroblast growth factor 8)
- Hes1 (hes family bHLH transcription factor 1)
- Insm1 (insulinoma-associated 1)
- Pax4 (paired box 4)
- Rfx6 (regulatory factor X, 6)
- Wnt11 (WNT family member 11)
- Wnt4 (WNT family member 4)

Gene set: GOBP_NEUROENDOCRINE_CELL_DIFFERENTIATION
neuroendocrine cell differentiation
Exact source: GO:0061101
